fusion of virus membrane with host endosome membrane
Mus musculus, Gene Ontology annotations

Fusion of a virus membrane with a host endosome membrane. Occurs after internalization of the virus through the endosomal pathway, and results in release of the virus contents into the cell.

Identifier: GO:0039654
Synonyms: fusion of virus membrane with host endosomal membrane
Parent terms: is a membrane fusion involved in viral entry into host cell
Aspect: biological process
Evidence codes: ISO sequence orthology

Genes annotated directly: involved in, ISO (5):
- Cts3 (cathepsin 3)
- BC051665 (cDNA sequence BC051665)
- Ctsm (cathepsin M)
- Ctsj (cathepsin J)
- Cts8 (cathepsin 8)
